mmu-miR-155-5p (part 1 of 3)
Mus musculus, DIANA-TarBase v9

Targets supported by HITS-CLIP (999):
1110002E22Rik, 9930111J21Rik2, Aamdc, Aar2, Aasdhppt, Abi1, Abl2, Ablim1, Abr, Acadvl, Acap1, Acap2, Acss2, Actr2, Adgra3, Adgrl3, Adipor1, Adnp, Adnp2, Aff3, Agfg1, Ahnak2, AI837181, Ak3, Akap11,
Akt3, Aldh1l2, Alg10, Alkbh8, Ammecr1l, Amotl2, Anapc2, Anapc4, Ank3, Ankfy1, Ankib1, Ankrd12, Ankrd13a, Ankrd13c, Ankrd17, Ankrd28, Ankrd52, Ano10, Anp32a, Anxa8, Ap1s2, Ap2b1, Ap4b1, Ap5m1, Apc,
Aplp2, Appbp2, Aqr, Arb2a, Arf4, Arhgap1, Arhgap15, Arhgef26, Arid1a, Arid1b, Arid4b, Arl4a, Arl6ip5, Armcx1, Arpc4, Arpc5l, Art1, Art4, Arvcf, Asah1, Ash1l, Asxl1, Atf6, Atl3, Atp11b,
Atp13a3, Atp1a1, Atp6v0a1, Atp6v1c1, Atp7a, Atrx, B230219D22Rik, Bace1, Bach2, Bag5, Bap1, Baz1b, BC005561, Bcl11a, Bcl2l13, Bcl6, Bclaf1, Bdnf, Becn1, Bicd2, Bicral, Bltp1, Bod1l, Brap, Brd1,
Brd7, Btbd7, Btla, Bud23, Bud31, C1qtnf3, Caap1, Cab39, Cacna1d, Cacna2d1, Camk2d, Camta2, Cand1, Cant1, Capns1, Caprin1, Capza2, Card11, Casc3, Cavin4, Cbfa2t2, Ccdc186, Ccdc25, Ccnc, Ccnh,
Ccnl2, Cct4, Cd164, Cd226, Cd44, Cd47, Cd84, Cdc42, Cdc50a, Cdh2, Cdk16, Cdk19, Cdk5rap2, Cdon, Cdyl, Cebpz, Celf1, Celf2, Cep120, Cep170, Cep350, Cers2, Cert1, Cetn3, Cflar,
Chd2, Chd3, Chd4, Chd8, Chd9, Chmp3, Chordc1, Chtop, Ciapin1, Clasp1, Clcn3, Clint1, Clk1, Clptm1l, Clpx, Cluh, Cmah, Cmip, Cnot1, Cnot2, Cnot4, Cnot6, Cnot6l, Cnot7, Cnot8,
Cnpy2, Cnr1, Cog8, Col1a2, Col8a1, Commd3, Copa, Copb2, Copg2, Cops3, Corin, Coro1a, Cpeb3, Cpeb4, Cped1, Csde1, Ctnna1, Ctnnb1, Ctnnd1, Ctsb, Cux1, Cyfip2, Cyld, Cyth3, Dab2ip,
Dcun1d3, Dcun1d4, Dcun1d5, Ddx3y, Ddx41, Dennd10, Dennd4a, Dennd4b, Dennd4c, Dgcr2, Dgkz, Dhx9, Dip2b, Dld, Dlg1, Dlx3, Dnaja2, Dnaja3, Dnajc3, Dnm1l, Dnttip2, Dock11, Dock7, Dock9, Donson,
Dop1a, Dpm3, Dpy19l1, Dpysl3, Drap1, Drg1, Dst, Dtna, Dusp1, Dusp3, Dvl3, Dync1h1, Dync2h1, Eci2, Ecpas, Edem1, Edrf1, Eef2, Efl1, Ehbp1l1, Eif1ad, Eif1b, Eif3e, Eif3k, Eif4a2,
Eif4g3, Elf2, Emc1, Eml4, Enpp5, Ep300, Ep400, Epc1, Eps15, Erbin, Ergic3, Erlin2, Ero1a, Esyt1, Ewsr1, Exd2, Exoc2, Exosc8, Faim, Fam107b, Fam111a, Fam133b, Fam168b, Fam98b, Fbxl16,
Fbxo33, Fbxo40, Fcho1, Fchsd2, Fez2, Fkbp8, Flii, Flnc, Fmn1, Fnbp1l, Fnbp4, Foxp1, Foxq1, Frmd4a, Fubp1, Fubp3, Fxr1, Fyn, Fzd6, G0s2, G3bp2, Gabpa, Galc, Gan, Gapvd1,
Gatad2b, Gbp5, Gjc1, Glud1, Glyr1, Gm20716, Gm28635, Gm38431, Gm49909, Gmfb, Gnai2, Golph3, Gorasp2, Gpat4, Gpatch8, Gpihbp1, Gpr107, Gpr22, Gpr62, Gpx1, Gramd1b, Gramd2b, Gse1, Gtf2h2, Gtf3c2,
Gtf3c3, Gucy1a1, Gucy1b1, H2-D1, H2ac15, Hacd3, Hadha, Hdac4, Hdhd2, Heatr6, Heca, Hectd1, Hectd2, Hectd4, Helz, Helz2, Herc1, Hibadh, Hif1a, Hipk3, Hira, Hivep2, Hivep3, Hmgxb3, Hmox2,
Hnrnpa2b1, Hnrnpdl, Hnrnpk, Hnrnpm, Hnrnpu, Hoxc10, Hoxc13, Hps3, Hs6st1, Hspa4, Hspa4l, Htra3, Htt, Huwe1, Hycc1, Iars2, Icos, Iffo2, Ifrd1, Igdcc4, Igf1, Ikzf1, Ikzf3, Il21, Il4ra,
Immt, Inip, Ino80d, Insig2, Ints1, Ints14, Ints6, Ints7, Ints8, Ipo8, Iqcc, Iqsec1, Ireb2, Irgm2, Itch, Itgav, Itgb2, Itpr2, Itsn2, Ivns1abp, Jade1, Jak1, Jmjd1c, Jmy, Jun,
Kalrn, Kank2, Kansl1, Kantr, Kat14, Kat6a, Katna1, Kbtbd4, Kcmf1, Kcnj12, Kcnj5, Kcnn3, Kctd20, Kctd9, Kdm2a, Kdm3a, Kdm3b, Kdm5a, Kif21a, Klf3, Klhdc2, Klhl9, Kmt2d, Kmt2e, Kpna4,
Ktn1, Lactb2, Lamp2, Laptm4a, Larp4b, Lats1, Lbr, Lcmt2, Lcor, Lef1, Leng8, Letm1, Lgals8, Lgr5, Lias, Limd1, Lims1, Lman2, Lmbrd1, Lmtk2, Loxl2, Lpcat3, Lpgat1, Lpin2, Lrba,
Lrch2, Lrch3, Lrp6, Lrpprc, Lrrc8a, Lrrcc1, Lrrfip1, Lsm14a, Ltbp4, Ltn1, LTO1, Luc7l2, Luc7l3, Luzp1, Ly75, Lyst, Macf1, Maf, Maml1, Man2a1, Maob, Map2k1, Map3k2, Map3k20, Map4k3,
Matr3, Mbd5, Mbd6, Mbnl1, Mboat2, Mbtd1, Mcl1, Mdm2, Mdm4, Me2, Med1, Med12l, Med13, Med14, Med6, Mef2c, Mest, Mettl16, Mettl21a, Mex3c, Mgat1, Mgat2, Mgme1, Mia2, Mib1,
Mideas, Midn, Mif4gd, Mis12, Mkln1, Mmp28, Mov10l1, Mpdz, Mprip, Mpv17, Mrpl24, Mrpl44, Mrps2, Msi2, Msl1, Msl3, Msn, mt-Nd6, Mta1, Mtdh, Mtf1, Mtfr1l, Mtmr3, Mtmr6, Mybph,
Mycl, Myef2, Myh3, Myl12b, Myo18a, Myo1c, Myog, Myom1, N4bp2, Naa15, Naa16, Naa25, Naa50, Naa60, Nab1, Naca, Nav1, Nav2, Ncapd3, Nceh1, Nckap1, Ncoa2, Ncor1, Ncor2, Ndrg2,
Nedd4l, Nek7, Nemf, Nemp1, Nf1, Nfat5, Nfic, Nfs1, Nfya, Nhlrc2, Nin, Nipbl, Nmt2, Npepps, Nr3c1, Nr6a1, Nrbp1, Nrde2, Nsd1, Nsd3, Nudt9, Nufip2, Nup153, Nup58, Oga,
Ogdh, Opa1, Osbp, Osbpl5, Osbpl8, Osbpl9, Oser1, Oxr1, P3h3, Pafah1b2, Pak2, Pan3, Parp4, Patl1, Patz1, Pbrm1, Pbx1, Pcdh7, Pcm1, Pcmt1, Pde11a, Pde4b, Pde4dip, Pdlim5, Pds5a,
Pea15a, Peg10, Pex3, Pfkfb2, Pfkm, Pfkp, Pgp, Phf14, Phf20, Phf21a, Phf6, Phip, Phldb2, Phyh, Pias4, Pigp, Pik3ca, Pikfyve, Pitx2, Pkhd1l1, Pkib, Pkn2, Plaa, Plcb4, Plec,
Plekhm2, Pnma8b, Pnpla8, Pnpt1, Pofut1, Pou2f1, Ppfia1, Ppid, Ppig, Ppil2, Ppm1f, Ppp1ca, Ppp1r7, Ppp2ca, Ppp2r5e, Ppp3cb, Ppp6r3, Pptc7, Prdm2, Prdx2, Preb, Prickle1, Prkacb, Prkar1a, Prkca,
Prpf40a, Prpf8, Prrc2b, Prrg1, Psd3, Psme3, Psph, Ptbp2, Ptbp3, Ptpn11, Ptpn21, Ptpra, Ptprg, Puf60, Pum1, Qki, Qrich1, Rab10, Rab11a, Rab14, Rab1a, Rab3gap1, Rab3gap2, Rab6a, Rabggtb,
Ralgapb, Ralgps2, Ranbp2, Ranbp3, Ranbp9, Rap1b, Rasa3, Rassf5, Rassf8, Raver1, Rb1, Rbbp6, Rbl1, Rbm33, Rbm43, Rbm45, Rbm47, Rc3h2, Rcbtb2, Reep3, Rela, Relch, Reps1, Rest, Retreg1,
Rfx1, Rfx7, Rilpl2, Ripor2, Rlf, Rlim, Rnf10, Rnf11, Rnf145, Rnf146, Rnf20, Rnf213, Rnf6, Rngtt, Rnmt, Rp2, Rprd2, Rps24, Rps26, Rps6ka3, Rptor, Rreb1, Rrp8, Rsbn1l, Rsf1,
Rsrc2, Rtn4, Rufy3, Rusc2, Sacm1l, Safb, Samd8, Samhd1, Sar1a, Satb1, Satb2, Sav1, Sbno2, Sc5d, Scamp1, Scn5a, Scyl2, Sdf4, Sdha, Sec13, Sec22b, Sel1l, Sema3a, Sema3d, Sema4f,
Sema6a, Septin2, Septin9, Serbp1, Serf2, Serinc1, Serpina3f, Setd2, Sf3b1, Sf3b3, Sfmbt1, Sh2b1, Sh2b3, Sh3glb1, Shc1, Shoc2, Shprh, Skic2, Skil, Slamf6, Slamf7, Slc11a2, Slc14a1, Slc15a4, Slc25a3,
Slc25a46, Slc30a6, Slc35f6, Slc37a2, Slc44a2, Slc6a8, Slc72a1, Slc8a1, Slco3a1, Slk, Slmap, Smad4, Smarcc2, Smc3, Smc4, Smc5, Smg1, Smim19, Smim30, Smu1, Smurf2, Snapin, Snrnp70, Snrpb2, Snx2,
Socs1, Socs6, Son, Sorbs2, Sox11, Sox9, Sp1, Sp3, Sp4, Specc1l, Speg, Spen, Spg21, Srcap, Sri, Srpk1, Srpra, Srrm2, Srsf1, Srsf5, Ss18, Ssh2, St8sia1, St8sia2, Stac3,
Stag1, Stag2, Stard9, Stat3, Stat4, Stau1, Stk17b, Stk24, Stk4, Strn, Strn3, Stt3a, Suco, Sufu, Swap70, Syne1, Syngr2, Sypl1, Syvn1, Tacc1, Taf4, Tagln2, Taok1, Tardbp, Tbl1xr1,
Tbx15, Tbx3, Tceanc, Tecrl, Tent4b, Tent5a, Tet3, Tgfb1, Tgif1, Tlk1, Tlr13, Tm9sf2, Tmed5, Tmem164, Tmem209, Tmem245, Tmf1, Tnik, Tnpo1, Tnpo2, Tnrc18, Tollip, Tom1l2, Tomm70a, Top2b,
Topors, Tor1a, Tor1aip2, Trabd, Trappc5, Trappc8, Trim2, Trim3, Trim32, Trim33, Trim56, Trip12, Trir, Trnau1ap, Trp53bp1, Tsc22d1, Tsc22d2, Ttc14, Tti1, Ttll7, Ttn, Tut7, Txndc16, Txndc5, Uba3,
Ubap2l, Ubash3b, Ube2k, Ube2m, Ube2o, Ube2w, Ube3a, Ube3c, Ube4a, Ubl3, Ubn2, Ubqln1, Ubr4, Ugcg, Uhmk1, Unk, Uso1, Usp15, Usp19, Usp33, Usp34, Usp4, Usp45, Usp46, Usp48,
Usp7, Usp8, Usp9x, Utp18, Uty, Vamp4, Vbp1, Virma, Vps13a, Vps13b, Vps35, Vps50, Vps53, Vwa7, Wbp11, Wdfy3, Wdr43, Wdr82, Wipf1, Wrn, Wtap, Xirp1, Xpo4, Xpo7, Yeats2,
Ylpm1, Ythdc1, Ythdc2, Ywhae, Yy1, Zbed6, Zbtb11, Zbtb14, Zbtb20, Zbtb35, Zbtb37, Zbtb38, Zbtb39, Zbtb5, Zc3h13, Zcchc24, Zdhhc12, Zdhhc18, Zdhhc9, Zeb2, Zfand5, Zfand6, Zfp148, Zfp217, Zfp280d,
Zfp317, Zfp335, Zfp36l1, Zfp407, Zfp51, Zfp518b, Zfp568, Zfp638, Zfp644, Zfp68, Zfp710, Zfr, Zgpat, Zhx1, Zkscan1, Zmym2, Zmynd11, Zmynd8, Znrf1, Znrf3, Zranb1, Zswim8, Zyg11b, Zzef1

Targets supported by HITS-CLIP, Microarrays (37):
Eng, Zwint, Hs3st1, Pum2, Cdk6, Zswim4, Htatsf1, Hmbox1, Pim1, Sgms1, Abhd17b, Aopep, Rasa2, Itk, Epas1, Rnf19b, Dennd5a, Gpr174, Jak2, Sec23a, Foxo1, Gsn, Atp6ap1, Pcif1, Ap1g1,
Dglucy, Man1a, Supt5, Traf3, Arhgap23, Fgf2, Dnajc1, Ubiad1, Gpm6b, Mdfi, Resf1, Zfp827

Targets supported by HITS-CLIP, Microarrays, RNA-Seq (22):
- Pros1 (protein S (alpha))
- Ddt (D-dopachrome tautomerase)
- Mycn (Mycn proto-oncogene, bHLH transcription factor)
- P2ry1 (purinergic receptor P2Y, G-protein coupled 1)
- Cd63 (CD63 antigen)
- Taf7 (TATA-box binding protein associated factor 7)
- Mgat5 (mannoside acetylglucosaminyltransferase 5)
- Plod2 (procollagen lysine, 2-oxoglutarate 5-dioxygenase 2)
- Adora2b (adenosine A2b receptor)
- Cd83 (CD83 antigen)
- Myo6 (myosin VI)
- Crim1 (cysteine rich transmembrane BMP regulator 1)
- Sft2d2 (SFT2 domain containing 2)
- Stk26 (serine/threonine kinase 26)
- Bmal1 (basic helix-loop-helix ARNT like 1)
- Bcl2l1 (BCL2-like 1)
- Rrbp1 (ribosome binding protein 1)
- Tbc1d23 (TBC1 domain family, member 23)
- Qtman (queuosine-tRNA mannosyltransferase)
- Sdcbp (syndecan binding protein)
- Zc3h12c (zinc finger CCCH type containing 12C)
- Tm6sf1 (transmembrane 6 superfamily member 1)

Targets supported by HITS-CLIP, Microarrays, RNA-Seq, RPF-Seq (35):
Rc3h1 6430571L13Rik Cpd Nr4a3 Mmd Tnfsf8 Pkn3 Clcf1 Icosl Fgl2 Hmox1 Med21 Hus1 Txnrd1 Hhex Arl15 Picalm Bcl2 Pmaip1 Vps37a Lat2 Ece1 Vkorc1l1 Rps6ka5 Bcl2l11
Pik3cb Cnst Tnip3 Spry2 Ahr Dusp4 Gabarapl1 Grhpr Wwc1 Tatdn2

Targets supported by HITS-CLIP, Microarrays, RNA-Seq, RPF-Seq, qCLASH (3):
Ogt, Atxn1l, Arhgap18

Targets supported by HITS-CLIP, Microarrays, RNA-Seq, qCLASH (3):
- Anp32e (acidic nuclear phosphoprotein 32 family member E)
- Inpp5d (inositol polyphosphate-5-phosphatase D)
- Rock2 (Rho-associated coiled-coil containing protein kinase 2)

Targets supported by HITS-CLIP, Microarrays, RPF-Seq (7):
- Atp2b1 (ATPase, Ca++ transporting, plasma membrane 1)
- Bmi1 (Bmi1 proto-oncogene, polycomb ring finger)
- Ell2 (elongation factor for RNA polymerase II 2)
- Filip1l (filamin A interacting protein 1-like)
- Fndc3b (fibronectin type III domain containing 3B)
- Hipk2 (homeodomain interacting protein kinase 2)
- Riok3 (RIO kinase 3)

Targets supported by HITS-CLIP, Microarrays, qCLASH (1):
N4bp1

Targets supported by HITS-CLIP, RNA-Seq (428):
2510009E07Rik, 5730455P16Rik, Abcb10, Abcc1, Abcc5, Abcf2, Abhd17c, Acat1, Aco2, Actb, Actl6a, Actr6, Add1, Adipor2, Aff4, Agl, Ahcyl1, Ahi1, Aip, Akap1, Amotl1, Anapc1, Anapc5, Anln, Anxa2,
Anxa3, Anxa9, Apaf1, Api5, Arhgap11a, Arhgap21, Arid5b, Asap1, Atg3, Atl2, Atp11a, Atp1a2, Atp5f1a, Atp5f1b, Atp6v0b, Atxn7l3b, Bard1, Bcorl1, Bmp2k, Bpnt2, Brwd1, Bub1, Cacnb2, Calcoco1, Calm3,
Canx, Cbl, Cbx5, Cbx6, Ccnd2, Ccne2, Ccnt2, Cct8, Cd247, Cd36, Cdc42se1, Cdc73, Cdk14, Cdk17, Cep104, Cep55, Cers5, Cfl2, Cggbp1, Chd7, Cip2a, Ckap5, Cnih1, Col4a1, Copb1,
Cops4, Coq3, Coro7, Cpsf6, Crebbp, Crtap, Csf1r, Ctnnal1, Ctso, Cul2, Cyb5r3, Dag1, Dapk3, Dars1, Dbf4, Dcaf10, Dcaf7, Dctpp1, Ddb1, Ddx19a, Dennd1b, Diaph1, Dis3l2, Dlgap4, Dmp1,
Dmrta2, Dnajb4, Dnajc10, Dok7, Dpy19l3, Drosha, Dynll2, Echdc1, Edem3, Egln1, Egr1, Ehd4, Eid1, Eif2a, Eif2s1, Eif5a, Elavl1, Elf1, Epb41l2, Epc2, Eprs1, Etf1, Etv3, Exosc9, Faf2,
Fam117b, Fam53c, Fam76b, Far1, Farsb, Fasn, Fastkd3, Fbxo21, Fbxo3, Fbxo45, Fgd6, Fkbp5, Flna, Flnb, Focad, Fosl2, Foxj3, Foxn2, Fpgt, Frmd8, Fut4, G2e3, Galnt7, Gars1, Gas7,
Gatd3a, Gbp7, Gdap2, Get4, Gfm1, Gjb3, Glis2, Gm20604, Gmps, Gnaq, Gnas, Gnl3l, Gosr1, Gpr34, Gramd4, Gtf2a1, Gtf2f1, Gtf2f2, H4c16, H4c3, Hacd2, Hapstr1, Hat1, Hcfc2, Herc4,
Hey1, Hnrnpc, Homer1, Hsd17b12, Hsd17b4, Hspa9, Hspd1, Iars1, Idh1, Igf2r, Il6st, Ints10, Ipo5, Kars1, Kat2a, Kctd10, Kdm1a, Kif1b, Kif21b, Kif23, Klhl18, Klhl30, Kras, Lap3, Lcp1,
Lnpep, Lnpk, Lpl, Lrrc58, Lypla1, Mafg, Maged1, Man1a2, Map2k4, Map3k1, Map4k4, Marchf6, Marchf7, Mdh2, Mdn1, Med20, Mef2a, Metap2, Micos13, Micu1, Mlycd, Mppe1, Mrpl18, Mrpl21, Mrpl35,
Mrps27, Msmo1, Mtch2, Mtmr4, Mtrex, Mtss2, Mxd1, Myadm, Mybl1, Myh9, Myl12a, Myo5a, Myom2, Naa40, Nampt, Ncapg2, Nckap1l, Ndfip1, Ndrg1, Ndufa6, Necap2, Nek6, Nfxl1, Notch2, Nr2c2,
Nrip1, Nrp2, Nsd2, Nsdhl, Nudt4, Nufip1, Osbpl11, P2rx7, P2ry6, Pafah1b1, Pak1, Panx1, Papolg, Parn, Parvb, Paxip1, Pcnp, Pdhx, Pdk3, Pfkl, Pgrmc2, Phtf2, Pik3r1, Pitrm1, Plau,
Plekhb2, Plxna1, Ppa1, Ppat, Ppp1r12c, Ppp4r2, Ppp6c, Ppwd1, Prc1, Prkdc, Prr14l, Psip1, Psmc1, Psmc2, Psmd1, Ptdss1, Ptpn12, Ptpn2, Ptprb, Pura, Rae1, Rapgef5, Raph1, Rarg, Rasd1,
Rbm26, Rbpj, Rcor1, Rdx, Ric1, Rictor, Rmnd5a, Ro60, Rpn1, Rrm1, Rundc1, Rundc3b, Rwdd4a, Sar1b, Saraf, Sdhd, Seh1l, Sema4c, Septin11, Setd1b, Sf3a1, Sf3b6, Sfxn1, Sgk3, Sh3rf1,
Sirpa, Slc16a3, Slc5a3, Slc7a1, Smad5, Smad7, Smarcc1, Smc1a, Smc2, Smc6, Smchd1, Smox, Smyd2, Snrpa, Snrpa1, Snx13, Snx30, Snx33, Spi1, Sqle, Ssr1, Ssr2, Ssrp1, Ssx2ip, St8sia4,
Stab1, Stip1, Stk3, Stk38l, Stk39, Strap, Stx16, Supt16, Suz12, Taf2, Tanc1, Tapbpl, Tasor2, Tax1bp1, Tbc1d15, Tcerg1, Tcf3, Tcp1, Tdrp, Tex15, Tfip11, Timp1, Tln1, Tm9sf3, Tmc7,
Tmco1, Tmem165, Tmem167b, Tmem243, Tmem267, Tmem88, Tnks, Tnni2, Tnrc6a, Togaram1, Tram1, Trim8, Trp53inp1, Tspan31, Tspo, Ttc4, Tubb5, Twsg1, Uap1, Uba2, Uba6, Uba7, Ube2e3, Ubn1, Ubqln2,
Ubr7, Uchl5, Ufl1, Ugp2, Umps, Upf2, Vapb, Vcpip1, Vkorc1, Vps18, Vps54, Washc5, Wbp1l, Wdhd1, Wdr5, Xpo1, Yrdc, Ywhaq, Zbtb33, Zdhhc17, Zdhhc5, Zfp36l2, Zfp652, Zfp871, Zgrf1,
Zmiz1, Zmpste24, Zxdb

Targets supported by HITS-CLIP, RNA-Seq, RPF-Seq (425):
Abca5 Abcb1a Actn1 Acvr2a Adam10 Adamts4 Adamts6 Adhfe1 Afmid Ago1 Agtpbp1 Akap17b Akap6 Aldoart2 Alg14 Ammecr1 Antxr2 Anxa4 Ap4e1 Appl2 Arhgef40 Arl13b Arl2bp Armcx5 Arrb1
Asah2 Atg13 Atm Atp5mj Atrn Avpi1 B4galt3 Bach1 Bbx Bet1 Bhlhb9 Bhlhe40 Bmpr2 Bsdc1 Cacul1 Camk1d Cand2 Cask Caskin2 Casp3 Cbx4 Ccdc14 Ccdc28a Ccdc91 Ccn1
Ccnd1 Ccng2 Ccr7 Cd200 Cd274 Cd53 Cdc25a Cdc42bpa Cds2 Cdt1 Cebpb Cenpn Cenpw Cep192 Cep85 Cited2 Clcn5 Clock Cmtm3 Cnn3 Cnnm4 Cnot9 Coq8a Coq9 Cox7a2
Cp Crebl2 Crebrf Cript Csnk1g2 Csnk2a1 Ctdspl2 Ctla4 Cttnbp2nl D3Ertd751e D5Ertd579e Dapk2 Dbt Dclre1a Ddias Ddx21 Dennd5b Dennd6a Deptor Desi1 Dgat2 Dip2c Dipk2a Dis3 Dmtf1
Dtx3l Dyrk2 E130308A19Rik E2f2 Ebag9 Eeig1 Efnb1 Eif2s3y Elk4 Emc4 Enc1 Enpp4 Entpd6 Eomes Epn2 Ets1 Exoc6b Ext1 Eya4 Fam13b Fam199x Fbxo30 Fhip1a Fignl2 Fli1
Fnip1 Fscn1 Gab1 Gas2l3 Gcc2 Ggh Gins1 Gnb4 Golga1 Golm2 Gpam Gpatch11 Gstcd H2-T24 Harbi1 Haus3 Hdgfl3 Helb Herc3 Hif1an Hmbs Hmgcs1 Hs2st1 Hsbp1 Hspb7
Hspbap1 Hycc2 Icmt Id2 Ifit2 Ikbke Ikzf5 Il7r Ing2 Ino80c Inpp4b Inppl1 Ints2 Ipo11 Iqgap2 Jpt2 Kbtbd2 Kcnj2 Kdm7a Kif24 Kif3a Klhl22 Klhl28 Klhl42 Kmt5a
Kpna1 Kremen1 L3mbtl3 Laptm4b Lats2 Lcorl Ldah Ldlr Lgalsl Lin7c Lpin1 Lrig2 Lrig3 Lrp5 Lrrc1 Lrrc59 Lrrc8c Ltbp1 Magi3 Map1a Mapk8 Mcm2 Mcm5 Mcm6 Mctp2
Me3 Megf10 Megf9 Mettl5 Mex3a Mfge8 Mfn1 Mfsd2a Mindy2 Mindy3 Minpp1 Mitf Mkrn2 Mosmo Mrpl49 Msh6 Msl2 Mt1 Mtmr10 Mtpn Mxd4 Mxi1 Myo10 Myo9a Mysm1
Nbeal1 Nbr1 Nck1 Ncs1 Ndufaf6 Nek4 Nfatc2 Nfyb Ngly1 Noazfp Nop58 Npr1 Nr1d2 Nsmf Nt5c3 Nudt16 Nuf2 Odr4 Ogn Ormdl1 Oxa1l Oxld1 Oxnad1 Pa2g4 Pabir1
Palb2 Pank1 Pard6b Parp14 Parp9 Pcmtd1 Pde3a Pde3b Pde5a Pde6d Pdik1l Pdk1 Peli1 Phactr2 Phldb1 Pik3ip1 Pkia Pkp2 Plag1 Plekho2 Ppme1 Ppp1cb Ppp1r21 Ppp2r1b Prim1
Prkab2 Prkcq Prnp Prr11 Pskh1 Pspc1 Pstpip2 Pten Ptpn14 Ptpn22 Ptpn3 Ptprs Pxmp4 Qser1 Rab11fip2 Rab27a Rab2b Rab8b Rabl3 Rad51ap1 Ranbp6 Rapgef4 Rb1cc1 Rcn2 Rell1
Rgl2 Rheb Rnf149 Rnf168 Rnf41 Rnf8 Rnft1 Rnpc3 Rora Rpp30 Rrm2 Rtn3 Rufy2 Ryr1 S1pr1 Sack1d Sat1 Sdc1 Sec22a Sec24d Selenok Selenot Sertad2 Sfpq Sgcb
Sgo1 Sh3pxd2a Skida1 Slc16a1 Slc17a5 Slc20a1 Slc25a44 Slc26a2 Slc35a5 Slc39a9 Slc52a2 Slc66a3 Slfn5 Smad3 Smim26 Smug1 Soat1 Spaca6 Spacdr Spred1 Sptb Srp68 Ssbp3 Stk10 Stx6
Suox Synj1 Synj2 Synrg Tab3 Tada2b Taf13 Tanc2 Tarbp1 Tcp11l2 Tead1 Tfam Tfg Tfrc Tgfbr1 Thada Tmem107 Tmem167 Tmem168 Tmem18 Tmem64 Tmem65 Tmod3 Tnfrsf11a Tnfsf11
Tnrc6b Tpm1 Tpm4 Trappc11 Trim30a Trio Trps1 Tshz1 Tspan14 Tspyl4 Ttc28 Ttll4 Ube2d1 Ube2h Ubl4a Ublcp1 Uqcr11 Usp1 Usp3 Ust Utp20 Vav3 Vcl Vldlr Vps4a
Washc4 Wdr37 Wls Xpr1 Yju2b Yod1 Ypel2 Ywhaz Zbtb1 Zdhhc21 Zfp260 Zfp326 Zfp367 Zfp39 Zfp395 Zfp516 Zfp518a Zfp609 Zfp646 Zfp664 Zfp994 Zfx Zkscan8 Zswim5 Zzz3

Targets supported by HITS-CLIP, RNA-Seq, RPF-Seq, Western Blot, qPCR (1):
Tab2

Targets supported by HITS-CLIP, RNA-Seq, RPF-Seq, qCLASH (37):
- Agtrap (angiotensin II, type I receptor-associated protein)
- Avl9 (AVL9 cell migration associated)
- Brwd3 (bromodomain and WD repeat domain containing 3)
- Cstf2 (cleavage stimulation factor, 3' pre-RNA subunit 2)
- Dcbld2 (discoidin, CUB and LCCL domain containing 2)
- Dcp2 (decapping mRNA 2)
- Dock8 (dedicator of cytokinesis 8)
- Dr1 (down-regulator of transcription 1)
- Fam91a1 (family with sequence similarity 91, member A1)
- Glcci1 (glucocorticoid induced transcript 1)
- Ipo7 (importin 7)
- Jarid2 (jumonji and AT-rich interaction domain containing 2)
- Kdm5b (lysine demethylase 5B)
- Mcm4 (minichromosome maintenance complex component 4)
- Mier3 (MIER family member 3)
- Mlh1 (mutL homolog 1)
- Necap1 (NECAP endocytosis associated 1)
- Nfia (nuclear factor I/A)
- Phf12 (PHD finger protein 12)
- Prkar2a (protein kinase, cAMP dependent regulatory, type II alpha)
- Rbm19 (RNA binding motif protein 19)
- Rusf1 (RUS family member 1)
- Sike1 (suppressor of IKBKE 1)
- Slc38a2 (solute carrier family 38, member 2)
- Smcr8 (Smith-Magenis syndrome chromosome region, candidate 8 homolog (human))
- Spg11 (SPG11, spatacsin vesicle trafficking associated)
- Sppl2a (signal peptide peptidase like 2A)
- Spty2d1 (SPT2 chromatin protein domain containing 1)
- Tbc1d4 (TBC1 domain family, member 4)
- Tcf4 (transcription factor 4)
- Tnfsf9 (tumor necrosis factor (ligand) superfamily, member 9)
- Trmt1l (tRNA methyltransferase 1 like)
- Tsen15 (tRNA splicing endonuclease subunit 15)
- Urb1 (URB1 ribosome biogenesis 1 homolog (S. cerevisiae))
- Vti1b (vesicle transport through interaction with t-SNAREs 1B)
- Wee1 (WEE 1 homolog 1 (S. pombe))
- Zfp654 (zinc finger protein 654)

Targets supported by HITS-CLIP, RNA-Seq, RPF-Seq, qCLASH, qPCR (1):
- Aicda (activation-induced cytidine deaminase)

Targets supported by HITS-CLIP, RNA-Seq, qCLASH (19):
- Trim35 (tripartite motif-containing 35)
- Nucks1 (nuclear casein kinase and cyclin-dependent kinase substrate 1)
- Med13l (mediator complex subunit 13-like)
- Snap29 (synaptosomal-associated protein 29)
- Sf3a3 (splicing factor 3a, subunit 3)
- Top2a (topoisomerase (DNA) II alpha)
- Hbp1 (high mobility group box transcription factor 1)
- Tmpo (thymopoietin)
- Fcho2 (FCH domain only 2)
- Nup155 (nucleoporin 155)
- Klf13 (Kruppel-like transcription factor 13)
- Agap2 (ArfGAP with GTPase domain, ankyrin repeat and PH domain 2)
- Kdm6a (lysine (K)-specific demethylase 6A)
- Ube4b (ubiquitination factor E4B)
- Cbfb (core binding factor beta)
- Wnk1 (WNK lysine deficient protein kinase 1)
- Pank4 (pantothenate kinase 4)
- Gigyf1 (GRB10 interacting GYF protein 1)
- Kif20a (kinesin family member 20A)

Targets supported by HITS-CLIP, RPF-Seq (196):
6030458C11Rik, Abhd10, Abhd13, Acaa2, Ackr3, Acsl4, Add3, Ago3, Ago4, AI597479, Ankrd44, Arhgap5, Arid2, Arl5a, Azi2, Bcl9, Bltp3b, Bnip2, Brd10, Brms1l, Btg2, Bzw1, Camsap2, Cap1, Cdc14a,
Cdc25b, Cdc42bpb, Cenpb, Chd6, Chst15, Clec4d, Clip1, Cmc1, Crkl, Cst7, Dclk1, Ddi2, Ddx17, Det1, Dgka, Disp1, Dmd, Dyrk1a, Eaf1, Efcab14, Eml3, Epn1, Eri3, Esyt2, Exoc5,
Fam162a, Fam168a, Fbxo11, Fbxo8, Fhip2a, Fryl, Gnptab, Gorab, Gpr171, Gprin3, Gpt2, Guf1, Heatr5a, Herc2, Herpud2, Hltf, Hmg20a, Hspe1, Ifngr1, Ints12, Jagn1, Kdm5d, Klf6, Larp4, Lhfpl2,
Lrrk2, Lvrn, Map3k14, Map4k2, Marchf5, Marf1, Med26, Mettl9, Micu3, Mms19, Myb, Ndufs1, Nebl, Nkap, Nktr, Notch3, Nt5dc1, Nucleolin, Numb, Pacs2, Pag1, Paip2, Papola, Patj, Peak1,
Pfn2, Pglyrp1, Phf10, Phkb, Pibf1, Pign, Plagl2, Plekha3, Plekhm1, Ppargc1a, Ppp2cb, Ppp2r2d, Prpf4b, Prr13, Ptp4a2, Pxk, Rab22a, Rab23, Rab2a, Ralgapa2, Rbm12, Rbm25, Rnf19a, Rnf4, Rpl32,
Rps20, Rraga, Rras, Rras2, Sacs, Samtor, Sccpdh, Secisbp2l, Senp7, Sesn3, Setd5, Setd7, Sgk1, Skic3, Slc25a16, Slc25a24, Slc30a9, Slc35a3, Slc39a6, Slc61a1, Slc71a2, Sos1, Sos2, Spast, Srpk2,
Srrt, Ssb, Stk11, Stk38, Syncrip, Tbc1d20, Thap2, Thyn1, Tle4, Tmem135, Tmem222, Tnrc6c, Tsr1, Ttc7b, Tut4, Tvp23b, Twf1, Usp14, Usp28, Usp38, Vps26b, Wdr24, Wdr45, Wdr45b, Whamm,
Wsb1, Yipf5, Ypel5, Zcchc7, Zfc3h1, Zfhx4, Zfp1, Zfp236, Zfp266, Zfp281, Zfp292, Zfp438, Zfp512, Zfp62, Zfp831, Zfp868, Zfyve26, Zkscan17, Zkscan3, Znrf2, Zscan26

Targets supported by HITS-CLIP, RPF-Seq, qCLASH (12):
Arhgef11, Cep295, Dhx15, Ern1, Gsk3b, Mob4, Pank3, Pcca, Pigm, Slf2, Snrpb, Zbtb41

Targets supported by HITS-CLIP, qCLASH (60):
- Ago2 (argonaute RISC catalytic subunit 2)
- Akap10 (A kinase anchor protein 10)
- Ap3d1 (adaptor-related protein complex 3, delta 1 subunit)
- Arl5b (ADP-ribosylation factor-like 5B)
- Atad2b (ATPase family, AAA domain containing 2B)
- Bdp1 (B double prime 1, subunit of RNA polymerase III transcription initiation factor IIIB)
- Birc6 (baculoviral IAP repeat-containing 6)
- Bltp2 (bridge-like lipid transfer protein family member 2)
- Chd1 (chromodomain helicase DNA binding protein 1)
- Cltc (clathrin heavy chain)
- Cops2 (COP9 signalosome subunit 2)
- Ddx3x (DEAD box helicase 3, X-linked)
- Dmxl1 (Dmx-like 1)
- Dusp22 (dual specificity phosphatase 22)
- Eif4g2 (eukaryotic translation initiation factor 4, gamma 2)
- Epg5 (ectopic P-granules 5 autophagy tethering factor)
- Ice1 (interactor of little elongation complex ELL subunit 1)
- Ints4 (integrator complex subunit 4)
- Irf2bp2 (interferon regulatory factor 2 binding protein 2)
- Mapk1 (mitogen-activated protein kinase 1)
- Mark2 (MAP/microtubule affinity regulating kinase 2)
- Mlec (malectin)
- mt-Co2 (cytochrome c oxidase II, mitochondrial)
- mt-Nd1 (NADH dehydrogenase 1, mitochondrial)
- mt-Nd5 (NADH dehydrogenase 5, mitochondrial)
- Mycbp2 (MYC binding protein 2, E3 ubiquitin protein ligase)
- Nedd4 (neural precursor cell expressed, developmentally down-regulated 4)
- Nfatc3 (nuclear factor of activated T cells, cytoplasmic, calcineurin dependent 3)
- Pdcd6ip (programmed cell death 6 interacting protein)
- Phc3 (polyhomeotic 3)
- Pias1 (protein inhibitor of activated STAT 1)
- Polr2a (polymerase (RNA) II (DNA directed) polypeptide A)
- Psme4 (proteasome (prosome, macropain) activator subunit 4)
- Rad23b (RAD23 homolog B, nucleotide excision repair protein)
- Rap2c (RAP2C, member of RAS oncogene family)
- Rasa1 (RAS p21 protein activator 1)
- Rif1 (replication timing regulatory factor 1)
- Sae1 (SUMO1 activating enzyme subunit 1)
- Sbf2 (SET binding factor 2)
- Sec24b (SEC24 homolog B, COPII coat complex component)
- Sh3gl1 (SH3-domain GRB2-like 1)
- Smg7 (SMG7 nonsense mediated mRNA decay factor)
- Snrnp200 (small nuclear ribonucleoprotein 200 (U5))
- Spag9 (sperm associated antigen 9)
- Stt3b (STT3, subunit of the oligosaccharyltransferase complex, homolog B (S. cerevisiae))
- Thoc2 (THO complex 2)
- Tnks2 (tankyrase, TRF1-interacting ankyrin-related ADP-ribose polymerase 2)
- Tpp2 (tripeptidyl peptidase II)
- Trim44 (tripartite motif-containing 44)
- Trrap (transformation/transcription domain-associated protein)
- Ttc39b (tetratricopeptide repeat domain 39B)
- U2af2 (U2 small nuclear ribonucleoprotein auxiliary factor (U2AF) 2)
- Ube2j1 (ubiquitin-conjugating enzyme E2J 1)
- Ubr3 (ubiquitin protein ligase E3 component n-recognin 3)
- Usp24 (ubiquitin specific peptidase 24)
- Usp31 (ubiquitin specific peptidase 31)
- Usp47 (ubiquitin specific peptidase 47)
- Vav1 (vav guanine nucleotide exchange factor 1)
- Xrn1 (5'-3' exoribonuclease 1)
- Zfp277 (zinc finger protein 277)

Targets supported by Microarrays (230):
1110059E24Rik, 2810459M11Rik, Aatf, Acot9, Adam8, Adgrg5, Ado, Adora3, Ahnak, Alas1, Aqp11, Aqp9, Atf3, Atp8b4, Auh, AW112010, Azin2, B4galt1, Batf, Bax, Blvrb, Bmp7, Brat1, Btaf1, Btg1,
C1s2, C5ar1, Catsperz, Ccdc184, Ccdc33, Ccdc9, Ccl1, Ccl6, Ccnt1, Ccr2, Ccr8, Cd69, Cd79b, Cd82, Cd8a, Ceacam1, Ch25h, Chil3, Chil6, Clcnkb, Clec2i, Clec7a, Clic1, Clmb, Clnk,
Cnp, Col18a1, Col6a2, Cpeb1, Crtam, Csf2, Csta2, Csta3, Cstdc4, Cstdc5, Cxcr2, Cyp11a1, Cystm1, Dcaf15, Ddc, Dlk1, Egr2, Ehd1, Elmo2, Enam, Entpd3, Errfi1, Esd, Etv6, Evl,
Eya2, Fads3, Fam229b, Fam240a, Fam98a, Fasl, Fbxl21, Fhl2, Foxb1, Gabrd, Gadd45b, Garem1, Ghrh, Gm49339, Gm5878, Gpat2, Gpx2, Gpx3, Gtpbp4, Guca2a, Gzmd, Gzme, H1f8, H2-DMb2, Hgfac,
Hip1, Hpn, Ikbkg, Il13, Il17rb, Il1rap, Il20ra, Il2rg, Il3, Il4, Il5, Il9, Irag2, Irf5, Isg20, Islr2, Itgb4, Itm2a, Itpripl2, Jaml, Kazald1, Kcnk5, Klhdc8b, Klra7, Klra8,
Klra9, Klrg1, Krtap2-22, Ltbp2, Ltbr, Ly6g5b, Mamdc2, Mapt, Mcf2l, Me1, Meis2, Miip, Moxd1, Muc13, Myc, Myh7b, Myo1e, Ncf2, Ncmap, Nfkb2, Nfkbib, Nfkbid, Ngef, Nyap1, Oaz2,
Or2ag18, Or52b3, Or52e19b, Or8b53, Pate11, Pcyt1a, Pde12, Pdgfa, Pdgfrl, Pdzk1ip1, Pgd, Pgls, Phyhd1, Pik3ap1, Pik3cd, Pim2, Plk3, Polr3b, Pomgnt2, Ppfibp2, Ppp1r10, Prkce, Prr15, Psmc6, Pth,
Rab44, Rabgef1, Rasd2, Rassf3, Rbms1, Rgs7, Rhoc, Rhof, Rln3, Rnf128, Rpl39l, Ryr3, Serpinc1, Sirt1, Slc16a11, Slc5a10, Slc6a12, Slc7a3, Smpx, Spef1l, Spp1, Spsb2, Sptbn1, Sqstm1, Stat5a,
Stfa1, Stfa2, Stfa2l1, Stfa3, Sv2c, Sympk, Tap2, Timd2, Tlcd2, Tle3, Tmem119, Tmem273, Tmem37, Tmem40, Tnfsf10, Tnip1, Tor3a, Tph1, Tpsab1, Trmt61a, Tspan9, Tulp2, Ube2v2, Usp16, Wscd2,
Zbtb16, Zdhhc23, Zfp503, Zmym4, Zswim7

Targets supported by Microarrays, RNA-Seq (129):
Bcat1 Esm1 Prxl2a Pdcd1lg2 Fcrl2 Rhbdf1 Aldh9a1 Ifnar1 Lrrc71 Aldh2 Gfra2 Chchd4 Gatb Hip1r Gzma Adamtsl4 Chid1 Dennd3 Tgm2 Tigit Tcn2 Grm6 Ctsh Oit3 Prps1
Ccl3 Pgm3 Cmtm7 Ahcyl2 Tnfsf13b Tnfrsf8 Slc25a10 Tnfrsf1b Dnmt3a Cmss1 Ranbp10 Akr1c12 Garin2 Mapkapk3 Cavin1 Adk Dnajc7 Slc15a3 Pdlim4 Cd40 Slco4a1 Cd300lf Dusp14 Ifng Ptgs2
Tec Jdp2 Psmd5 Ccl5 Itgb5 Gda Ecm1 Gpx8 Ptgir Gm5127 Serpinb9 Csrnp1 Tnf Asns Stim2 Tmx1 Il12rb2 Stxbp6 Lgmn Il2ra Foxj1 Acat2 Aebp1 Cish Zdhhc2
Fcer1g Gimap8 Phlda1 Map1lc3a Klf9 Ceacam16 Bspry Wdfy1 Tkt Cers6 H2-Oa Gclm Angptl2 Fgfr1 Traf1 Lama5 St3gal1 Prf1 Jsrp1 Pdia4 Swi5 Psmd13 Bpifc Glrp1 Tnfrsf9
Lamb3 Bcl2a1c Efnb2 Prdm1 Endou Mob2 Trib3 6030468B19Rik C1qtnf6 Myo1b Chst11 Tspoap1 Ebi3 Glipr1 Bcl2a1d Tbxas1 Rrad Atxn1 Lbx2 Batf3 Trf Chac1 Ajuba Gzmc Alad
Kdm4d Lad1 Ifitm1 Slc68a1

Targets supported by Microarrays, RNA-Seq, RPF-Seq (159):
Nfkb1, S1pr3, Pik3r5, Abcb9, Plekhf1, Qsox1, Cd96, H2-DMb1, Rec8, Flt1, Dync2i1, Pgap3, Il6, Ier3, Emilin2, Kbtbd11, Papss2, Cd93, Ifitm2, Il1r2, Lrp4, Spata2l, Fbf1, Rnase2a, Il1b,
Haus7, Gdpd5, Bhlha15, Trmt10c, Zfp768, Ctsd, Ca2, Cnep1r1, Emc9, Gpx7, Il10ra, Zfp952, Ccl7, Hfe, Klra1, Tnfsf14, Ccl17, Alcam, Mcoln2, Slc39a4, Ccno, Dock5, Serpinb9b, Tmed1, Arap3,
Olr1, Neb, Unc5b, Gata3, Nfkbie, Tex2, Hdc, Vcan, Gstt1, Dstn, Itgb3, Havcr2, Sytl2, Slc7a11, Irf2bpl, Gm49359, Gask1a, Slfn2, Trat1, Soat2, Fosb, Fbxo17, Casp4, Dok2, Mapk12,
Niban1, Upk1a, Serpine1, Apobr, Vasn, Traip, Ccl4, Cdkn2b, Nabp1, Jcad, Tnfsf4, Tnfaip3, Rab19, Nfkbia, Zfp760, Gpnmb, Hc, Lmna, Ptprj, Ccl9, Lurap1, Epcam, Alg8, Purg, Basp1,
Srxn1, Gzmb, Slc43a3, Hid1, Denr, Nqo1, Cemip2, Gtf2ird1, Mmp13, Serpinb6b, Fas, Tbc1d16, Cyp1b1, Idi1, Cby1, Itgae, Tyk2, Klra4, Tbc1d2, Casp1, Galnt10, Hemk1, Ncr1, Lamtor2, Glrx,
Slc2a6, Lfng, Sytl3, Spsb1, Trp53inp2, Arg1, Oas1a, P2ry10b, Gcnt1, Calhm6, Rab37, Sytl1, Sh3tc1, Il1a, Relb, Ubtd1, Ahcy, Akr1c13, Ripor3, Myh10, Phgdh, Nkg7, Dusp5, Uba5, Plaur
